# internal female genital organ

Organism: Homo sapiens
Source: Harmonizome dataset TISSUES Curated Tissue Protein Expression Evidence Scores
Set type: tissue
Association: protein-tissue associations by integrating evidence from manual literature curation
Measurement: association by literature curation

The various organs in the female that are concerned with reproduction, including the ovaries, uterine tubes, uterus, and vagina. (BRENDA Tissue and Enzyme Source Ontology, BTO_0003099)

Genes (2167):
A1BG, A2M, A2ML1, A4GALT, AAAS, AADACL2, AADACL3, AAGAB, AAK1, AAMDC, AAMP, AARS1, AASDH, AASDHPPT, AATF, ABCA12, ABCA2, ABCA7, ABCB1, ABCB7, ABCB8, ABCB9, ABCC1, ABCC10, ABCC13,
ABCC2, ABCC3, ABCC4, ABCC5, ABCD1, ABCE1, ABCF1, ABCF2, ABCF3, ABCG2, ABHD10, ABHD12, ABHD13, ABHD14B, ABHD17A, ABHD17AP1, ABHD17B, ABHD17C, ABHD2, ABHD4, ABI1, ABI2, ABI3, ABI3BP, ABL1,
ABL2, ABLIM1, ABLIM3, ABR, ABTB2, ACAA1, ACAA2, ACACA, ACACB, ACAD11, ACAD8, ACAD9, ACADVL, ACAP2, ACAP3, ACBD3, ACBD4, ACBD5, ACBD6, ACD, ACE, ACER2, ACER3, ACIN1, ACKR3,
ACLY, ACO1, ACO2, ACOT1, ACOT13, ACOT2, ACOT4, ACOT7, ACOT9, ACOX1, ACOX3, ACOXL, ACP1, ACP2, ACP3, ACP5, ACP6, ACSL3, ACSL4, ACSL5, ACSS1, ACSS2, ACTA2, ACTB, ACTBL2,
ACTG1, ACTG2, ACTL6A, ACTN1, ACTN4, ACTR10, ACTR1B, ACTR5, ACTR6, ACTR8, ACVR1, ACVR1B, ACVRL1, ACYP1, ACYP2, ADA, ADAM10, ADAM11, ADAM12, ADAM15, ADAM17, ADAM32, ADAM33, ADAM9, ADAMTS18,
ADAMTS6, ADAMTS7, ADAMTSL4, ADAMTSL5, ADAR, ADARB1, ADAT1, ADCK1, ADCK5, ADCY4, ADCY6, ADCY8, ADCY9, ADCYAP1R1, ADD1, ADD2, ADD3, ADGRB3, ADGRE1, ADGRE5, ADGRF5, ADGRG1, ADGRG2, ADGRG6, ADHFE1,
ADI1, ADIPOR2, ADM5, ADNP, ADNP2, ADPRHL1, ADPRM, ADRA1D, ADRB1, ADRB3, ADRM1, ADSS1, AEBP2, AFAP1, AFAP1L1, AFAP1L2, AFF1, AFF2, AFF3, AFF4, AFTPH, AGA, AGAP1, AGAP3, AGBL5,
AGFG1, AGFG2, AGGF1, AGK, AGMAT, AGO1, AGPAT5, AGPS, AGTPBP1, AGTR1, AGTR2, AHCTF1, AHCY, AHCYL1, AHCYL2, AHDC1, AHI1, AHNAK, AHNAK2, AHR, AHRR, AHSA1, AHSG, AHSP, AIDA,
AIF1L, AIFM1, AIMP1, AIMP2, AJUBA, AK2, AK3, AK6, AKAP1, AKAP10, AKAP11, AKAP12, AKAP13, AKAP17A, AKAP19, AKAP6, AKAP8, AKAP8L, AKIRIN1, AKIRIN2, AKR1A1, AKR1B1, AKR7A2, AKR7L, AKT1,
AKT1S1, AKT2, AKTIP, ALAD, ALAS2, ALCAM, ALDH16A1, ALDH18A1, ALDH1A2, ALDH1A3, ALDH1L2, ALDH3A1, ALDH3B2, ALDH4A1, ALDH7A1, ALDOA, ALDOC, ALG1, ALG13, ALG2, ALG3, ALG5, ALG6, ALG9, ALKBH4,
ALKBH5, ALKBH6, ALKBH7, ALKBH8, ALMS1, ALPG, ALPI, ALPK1, ALPL, ALPP, ALS2, ALS2CL, ALYREF, AMBRA1, AMD1, AMER1, AMFR, AMIGO1, AMIGO2, AMMECR1, AMOT, AMOTL1, AMOTL2, AMPD2, AMZ2,
ANAPC1, ANAPC11, ANAPC15, ANAPC2, ANAPC4, ANAPC5, ANAPC7, ANGPT2, ANGPT4, ANGPTL1, ANGPTL2, ANGPTL4, ANK1, ANK3, ANKH, ANKHD1, ANKIB1, ANKLE2, ANKRD11, ANKRD12, ANKRD13D, ANKRD17, ANKRD26, ANKRD27, ANKRD28,
ANKRD33, ANKRD46, ANKRD54, ANKS1A, ANKS6, ANKZF1, ANLN, ANO1, ANO6, ANP32A, ANP32B, ANP32D, ANP32E, ANTXR1, ANTXR2, ANXA1, ANXA2, ANXA3, ANXA4, ANXA5, ANXA6, ANXA8, ANXA8L1, AOAH, AOC3,
AP1AR, AP1G1, AP1M1, AP1M2, AP1S1, AP1S2, AP2A1, AP2B1, AP2M1, AP2S1, AP3B1, AP3D1, AP3S1, AP4E1, AP4S1, AP5S1, APAF1, APBA2, APBA3, APBB1, APBB1IP, APBB2, APC, APEH, APEX1,
APEX2, APH1A, APH1B, API5, APLP1, APLP2, APOBEC3B, APOBEC3D, APOBEC3F, APOBEC3G, APOBR, APOH, APOL1, APOL2, APOL3, APOL4, APOL5, APOL6, APOM, APPBP2, APPL1, APRG1, APRT, APTX, AQP1,
AQR, ARAF, ARAP1, ARAP3, ARCN1, ARF1, ARF3, ARF4, ARF5, ARF6, ARFGAP1, ARFGAP2, ARFGAP3, ARFGEF1, ARFGEF2, ARFGEF3, ARFIP1, ARFIP2, ARFRP1, ARGLU1, ARHGAP1, ARHGAP11A, ARHGAP12, ARHGAP17, ARHGAP21,
ARHGAP23, ARHGAP25, ARHGAP26, ARHGAP29, ARHGAP30, ARHGAP35, ARHGAP39, ARHGAP4, ARHGAP42, ARHGAP5, ARHGDIA, ARHGEF1, ARHGEF10, ARHGEF11, ARHGEF12, ARHGEF15, ARHGEF16, ARHGEF17, ARHGEF18, ARHGEF2, ARHGEF28, ARHGEF3, ARHGEF39, ARHGEF40, ARHGEF5,
ARHGEF6, ARHGEF7, ARHGEF9, ARID1A, ARID1B, ARID2, ARID3A, ARID3B, ARID4A, ARID4B, ARID5B, ARL1, ARL17A, ARL17B, ARL2, ARL2BP, ARL3, ARL4A, ARL4C, ARL4D, ARL5A, ARL6IP1, ARL6IP4, ARL6IP5, ARL6IP6,
ARL8A, ARL8B, ARMC1, ARMC10, ARMC6, ARMC7, ARMC9, ARMCX1, ARMCX2, ARMCX3, ARMCX6, ARMH4, ARNT, ARNT2, ARPC1A, ARPC4, ARPC5L, ARPP19, ARRB1, ARRDC3, ARRDC4, ARSB, ARV1, ARVCF, ASAP1,
ASAP2, ASB1, ASB13, ASB2, ASB8, ASB9, ASCC1, ASCC2, ASCC3, ASF1A, ASF1B, ASH1L, ASH2L, ASIC1, ASL, ASMTL, ASNSD1, ASPG, ASPH, ASPHD1, ASPM, ASS1, ASTE1, ASTN2, ASXL1,
ASXL2, ATAD1, ATAD2, ATAD2B, ATAD3A, ATAD3B, ATAD5, ATF1, ATF2, ATF4, ATF5, ATF6, ATF7, ATF7IP, ATG10, ATG101, ATG12, ATG13, ATG14, ATG16L1, ATG2A, ATG2B, ATG4A, ATG4B, ATG4C,
ATG4D, ATG5, ATG7, ATG9A, ATG9B, ATIC, ATL1, ATL2, ATL3, ATM, ATMIN, ATN1, ATOH8, ATOX1, ATP11C, ATP13A1, ATP13A3, ATP1A1, ATP1A2, ATP1B3, ATP2A2, ATP2A3, ATP2B1, ATP2B2, ATP2C1,
ATP2C2, ATP4A, ATP5F1A, ATP5F1B, ATP5F1C, ATP5IF1, ATP5MF, ATP5MG, ATP5MJ, ATP5PD, ATP6AP2, ATP6V0A1, ATP6V0A2, ATP6V0A4, ATP6V0E1, ATP6V0E2, ATP6V1D, ATP6V1E2, ATP6V1G1, ATP6V1H, ATP7A, ATP8B1, ATP8B2, ATPAF2, ATR,
ATRAID, ATRIP, ATRX, ATXN1, ATXN10, ATXN1L, ATXN2, ATXN2L, ATXN7L3, AUNIP, AUP1, AURKA, AURKB, AURKC, AVEN, AVIL, AVL9, AVPI1, AXIN1, AXL, AZI2, B2M, B3GALT1, B3GAT3, B3GNT1,
B3GNT3, B4GALNT2, B4GALT1, B4GALT2, B4GALT3, B4GALT7, BABAM1, BABAM2, BACC1, BACE2, BACH1, BAD, BAG1, BAG2, BAG3, BAG6, BAGE3, BAHD1, BAIAP2, BAIAP2L1, BANF1, BANP, BAP1, BARD1, BARX1,
BASP1, BATF2, BAX, BAZ1A, BAZ1B, BAZ2A, BAZ2B, BBS1, BBS2, BBS4, BBS9, BBX, BCAM, BCAR1, BCAR3, BCAS2, BCAS3, BCAT1, BCAT2, BCCIP, BCDIN3D, BCKDHA, BCKDHB, BCKDK, BCL2A1,
BCL2L10, BCL2L11, BCL2L12, BCL2L13, BCL2L2, BCL6B, BCL7A, BCL7B, BCL7C, BCL9, BCL9L, BCLAF1, BCLAF3, BCO2, BCOR, BCORL1, BCR, BDH1, BDH2, BDP1, BECN1, BEGAIN, BEND7, BET1, BET1L,
BEX2, BICC1, BICD2, BIN1, BIN2, BIN3, BIRC2, BIRC5, BIRC6, BLM, BLOC1S2, BLOC1S3, BLOC1S4, BLOC1S6, BLVRA, BLZF1, BMAL2, BMF, BMP1, BMP2K, BMP4, BMP7, BMPER, BMPR1A, BMPR1B,
BMPR2, BMS1, BNC2, BNIP2, BNIP3, BNIP3L, BNIPL, BOD1L1, BOP1, BORA, BPIFB1, BPTF, BRAF, BRAP, BRAT1, BRCA1, BRCC3, BRD1, BRD2, BRD3, BRD4, BRD7, BRD8, BRD9, BRF1,
BRF2, BRI3, BRIP1, BRIX1, BRMS1, BRMS1L, BROX, BRPF1, BRPF3, BRS3, BRWD1, BRWD3, BSG, BSPRY, BST2, BTBD2, BTBD6, BTC, BTD, BTG3, BTK, BTN2A1, BTN3A2, BUB1, BUB1B,
BUB3, BUD13, BYSL, BZW1, BZW2, C11orf68, C14orf119, C14orf180, C14orf93, C18orf54, C19orf12, C19orf33, C19orf47, C1D, C1GALT1C1, C1orf159, C1orf198, C1orf35, C1orf52, C1QBP, C1QL1, C1QL3, C1QL4, C1QTNF5, C1QTNF6,
C2CD2, C2CD2L, C2CD3, C2CD5, C2orf15, C5AR2, C6, C6orf120, C6orf62, C6orf89, C8orf44, C9orf78, CA11, CA2, CA4, CA5A, CA5BP1, CA9, CAAP1, CAB39L, CABIN1, CABLES1, CABLES2, CABYR, CACNB3,
CACTIN, CAD, CALCA, CALCR, CALCRL, CALD1, CALHM3, CALM1, CALM2, CALM3, CALML4, CALR, CALU, CAMK1D, CAMK2B, CAMK2D, CAMK2G, CAMKK1, CAMKK2, CAMSAP1, CAMSAP2, CAMSAP3, CAMTA2, CAND1, CANT1,
CANX, CAP1, CAPG, CAPN1, CAPN10, CAPN15, CAPN2, CAPN3, CAPN6, CAPNS1, CAPRIN1, CAPRIN2, CAPZA1, CAPZA2, CAPZB, CARD14, CARD19, CARD8, CARHSP1, CARS1, CASC3, CASKIN2, CASP4, CASP5, CASP8AP2,
CASP9, CASQ2, CASS4, CAST, CASZ1, CAT, CATSPERB, CAV1, CAV2, CBARP, CBFA2T2, CBFB, CBL, CBLB, CBLL1, CBR1, CBR3, CBR4, CBX1, CBX2, CBX3, CBX4, CBX5, CBX6, CBX8,
CC2D1A, CC2D1B, CC2D2A, CCAR1, CCAR2, CCDC125, CCDC126, CCDC136, CCDC137, CCDC167, CCDC180, CCDC184, CCDC25, CCDC47, CCDC50, CCDC51, CCDC59, CCDC6, CCDC61, CCDC66, CCDC8, CCDC80, CCDC86, CCDC88A, CCDC88C,
CCDC9, CCDC90B, CCDC91, CCDC9B, CCKBR, CCL11, CCN1, CCN2, CCNA2, CCNB1, CCNB1IP1, CCNB2, CCNB3, CCND1, CCND2, CCND3, CCNDBP1, CCNE1, CCNE2, CCNH, CCNK, CCNL1, CCNL2, CCNO, CCNP,
CCNT1, CCNT2, CCNY, CCNYL1, CCP110, CCPG1, CCR7, CCRL2, CCSAP, CCSER2, CCT2, CCT5, CCT8, CCZ1, CCZ1B, CD109, CD151, CD200R1, CD209, CD24, CD27, CD274, CD276, CD2AP, CD2BP2,
CD300A, CD300LF, CD300LG, CD33, CD34, CD36, CD40, CD44, CD47, CD55, CD58, CD59, CD63, CD68, CD69, CD83, CD84, CD9, CD99, CD99L2, CDAN1, CDC123, CDC14A, CDC14B, CDC16,
CDC20, CDC23, CDC25B, CDC25C, CDC26, CDC27, CDC34, CDC37, CDC37L1, CDC40, CDC42, CDC42BPA, CDC42BPB, CDC42EP1, CDC42EP2, CDC42EP3, CDC42EP4, CDC45, CDC5L, CDC6, CDC73, CDCA2, CDCA3, CDCA5, CDCA7,
CDCA7L, CDCA8, CDCP1, CDH1, CDH10, CDH13, CDH5, CDIPT, CDK1, CDK10, CDK11A, CDK12, CDK13, CDK14, CDK16, CDK17, CDK18, CDK19, CDK2, CDK20, CDK5, CDK5RAP1, CDK5RAP2, CDK5RAP3, CDK7,
CDK9, CDKAL1, CDKL5, CDKN1A, CDKN1B, CDKN1C, CDKN2AIP, CDKN2C, CDON, CDR2, CDS1, CDS2, CDT1, CDV3, CDYL, CEACAM19, CEBPB, CEBPD, CEBPG, CEBPZ, CELSR1, CELSR2, CELSR3, CENPA, CENPB,
CENPC, CENPE, CENPF, CENPH, CENPL, CENPM, CENPN, CENPO, CENPQ, CENPT, CENPU, CENPV, CEP112, CEP128, CEP131, CEP135, CEP152, CEP170, CEP170B, CEP192, CEP250, CEP290, CEP295, CEP350, CEP41,
CEP44, CEP55, CEP57, CEP63, CEP68, CEP72, CEP76, CEP85, CEP95, CEP97, CEPT1, CERCAM, CERS2, CERT1, CES1, CES2, CES4A, CETN2, CFAP263, CFAP298, CFAP410, CFAP70, CFD, CFDP1, CFL1,
CFL2, CFLAR, CFTR, CGA, CGB3, CGB5, CGB7, CGB8, CGGBP1, CGN, CGNL1, CH25H, CHAF1A, CHAF1B, CHAMP1, CHAT, CHCHD1, CHCHD3, CHCHD6, CHCHD7, CHD1, CHD1L, CHD2, CHD3, CHD4,
CHD6, CHD7, CHD8, CHD9, CHEK1, CHERP, CHFR, CHID1, CHLSN, CHML, CHMP1A, CHMP2B, CHMP3, CHMP4A, CHMP4B, CHMP5, CHMP6, CHMP7, CHORDC1, CHPT1, CHRAC1, CHRDL1, CHST1, CHST14, CHST15,
CHST2, CHST3, CHSY3, CHTF18, CHTF8, CHTOP, CHUK, CHURC1, CIAPIN1, CIB1, CIC, CILP, CINP, CIRBP, CIRSR, CISD2, CISH, CIT, CITED1, CIZ1, CKAP2, CKAP2L, CKAP4, CKAP5, CKB,
CKLF, CLASP1, CLASP2, CLASRP, CLC, CLCC1, CLCN2, CLCN7, CLCNKB, CLDN12, CLDN14, CLDN6, CLDN7, CLDND1, CLEC1A, CLEC3B, CLEC4M, CLEC7A, CLGN, CLIC4, CLIC5, CLINT1, CLIP1, CLIP3, CLK1,
CLK2, CLK3, CLK4, CLMN, CLN3, CLN5, CLN6, CLN8, CLNS1A, CLOCK, CLP1, CLPB, CLPP, CLPTM1, CLPTM1L, CLPX, CLSPN, CLSTN2, CLTA, CLTC, CLTCL1, CLUH, CMA1, CMAS, CMBL,
CMIP, CMKLR1, CMSS1, CMTM3, CMTM6, CMTM7, CMTR1, CMTR2, CNBP, CNDP2, CNIH1, CNIH4, CNKSR1, CNN1, CNN2, CNN3, CNNM2, CNNM3, CNNM4, CNOT1, CNOT2, CNOT3, CNOT4, CNOT7, CNPPD1,
CNPY3, CNPY4, CNTN2, CNTROB, COA1, COA3, COA6, COA8, COASY, COBL, COBLL1, COG1, COG3, COG4, COG5, COG7, COG8, COIL, COL14A1, COL15A1, COL16A1, COL18A1, COL1A2, COL23A1, COL28A1,
COL3A1, COL4A1, COL4A2, COL4A5, COL5A1, COL5A2, COL5A3, COL6A1, COL6A2, COL6A3, COL7A1, COLEC10, COLEC11, COLEC12, COLGALT1, COMMD1, COMMD4, COMMD5, COMP, COMT, COPA, COPB2, COPE, COPG1, COPS3,
COPS4, COPS5, COPS6, COPS7A, COPS8, COPZ1, COQ10B, COQ7, COQ8A, COQ8B, COQ9, CORO1B, CORO2A, CORO6, CORO7, COTL1, COX15, COX16, COX20, COX4I1, COX4I2, COX6A1, COX7A1, COX7A2L, COX7B,
COX7C, CPAMD8, CPD, CPEB1, CPEB3, CPEB4, CPLANE1, CPM, CPNE2, CPNE3, CPNE5, CPNE8, CPO, CPOX, CPPED1, CPQ, CPSF1, CPSF2, CPSF3, CPSF4, CPSF6, CPSF7, CPT2, CPVL, CPXM2,
CRABP2, CRACR2B, CRAMP1, CRAT, CRB3, CREB1, CREB3, CREB3L2, CREB3L4, CREB5, CREBBP, CREBRF, CREBZF, CREG1, CREM, CRH, CRIM1, CRIP1, CRIP2, CRISP3, CRISPLD1, CRK, CRKL, CRNKL1, CRTAP,
CRTC1, CRTC2, CRTC3, CRYBA2, CRYBG1, CRYM, CSAG2, CSAG3, CSDE1, CSE1L, CSF1, CSF1R, CSF2RA, CSF3R, CSGALNACT1, CSH1, CSH2, CSHL1, CSK, CSN1S1, CSN2, CSNK1A1, CSNK1D, CSNK1E, CSNK1G2,
CSNK1G3, CSNK2A1, CSNK2A2, CSNK2B, CSPP1, CSRP1, CSRP2, CST3, CSTB, CSTF2, CSTF2T, CSTF3, CTAG2, CTBP1, CTBP2, CTBS, CTC1, CTCF, CTDNEP1, CTDP1, CTDSP1, CTDSPL2, CTIF, CTNNA1, CTNNAL1,
CTNNB1, CTNNBL1, CTNND1, CTNS, CTPS1, CTPS2, CTR9, CTSA, CTSB, CTSF, CTSS, CTSZ, CTTN, CTTNBP2, CTTNBP2NL, CTU1, CTU2, CUEDC2, CUL1, CUL2, CUL3, CUL4A, CUL4B, CUL5, CUL7,
CUL9, CUTA, CUX1, CUX2, CWC15, CWC22, CWC27, CWF19L1, CWF19L2, CXADR, CXCL1, CXCL12, CXCL9, CXCR1, CXCR2, CXCR4, CXXC1, CXXC5, CYB561A3, CYB5A, CYB5B, CYB5D1, CYB5R2, CYB5R3, CYBRD1,
CYFIP1, CYLD, CYP11A1, CYP19A1, CYP1A1, CYP27A1, CYP4B1, CYP4F12, CYP4V2, CYP7A1, CYREN, CYSLTR1, CYSLTR2, CYSRT1, CYTH3, CYYR1, D2HGDH, DAAM1, DAB2, DAB2IP, DACH1, DACT1, DACT2, DAG1, DAGLB,
DAP, DAP3, DAPK1, DAPK2, DAPK3, DAPP1, DAXX, DAZAP1, DBF4, DBI, DBN1, DBNDD2, DBNL, DBP, DBR1, DCAF10, DCAF13, DCAF15, DCAF4, DCAF5, DCAF6, DCAF7, DCAF8, DCBLD1, DCBLD2,
DCD, DCK, DCLRE1A, DCLRE1B, DCLRE1C, DCP1A, DCP1B, DCP2, DCPS, DCTD, DCTN1, DCTN2, DCTPP1, DCUN1D3, DCUN1D4, DCX, DCXR, DDAH2, DDB1, DDB2, DDC, DDHD1, DDHD2, DDI2, DDIT4,
DDO, DDOST, DDR1, DDR2, DDRGK1, DDT, DDTL, DDX1, DDX10, DDX11, DDX11L8, DDX17, DDX18, DDX19A, DDX19B, DDX20, DDX21, DDX23, DDX24, DDX27, DDX28, DDX31, DDX39A, DDX39B, DDX3X,
DDX41, DDX42, DDX46, DDX47, DDX49, DDX5, DDX50, DDX51, DDX52, DDX54, DDX55, DDX56, DDX59, DDX60, DEAF1, DEDD, DEFB1, DEFB4A, DEGS1, DEK, DENND1A, DENND1B, DENND2D, DENND3, DENND4A,
DENND4C, DENND5A, DENND5B, DENND6A, DENR, DEPDC1, DEPDC1B, DEPDC5, DEPP1, DEPTOR, DERL1, DERL3, DESI1, DET1, DFFA, DGAT2, DGCR2, DGCR8, DGKA, DGKE, DGKH, DGKQ, DGLUCY, DHCR24, DHCR7,
DHDDS, DHDH, DHPS, DHRS11, DHRS12, DHRS3, DHRS4, DHRSX, DHTKD1, DHX15, DHX16, DHX29, DHX30, DHX32, DHX33, DHX34, DHX36, DHX38, DHX57, DHX8, DHX9, DIABLO, DIAPH1, DIAPH3, DICER1,
DIDO1, DIMT1, DIO2, DIO3, DIP2A, DIP2B, DIP2C, DIRAS2, DIS3, DIS3L2, DISP1, DIXDC1, DKC1, DLAT, DLD, DLG1, DLG5, DLGAP4, DLGAP5, DLK1, DLL4, DLX2, DLX3, DLX4, DLX5,
DMAC2L, DMAP1, DMBX1, DMD, DMKN, DMRT3, DMTF1, DMTN, DMXL2, DNAAF2, DNAH1, DNAH17, DNAH3, DNAH8, DNAJA1, DNAJA2, DNAJA3, DNAJA4, DNAJB1, DNAJB11, DNAJB14, DNAJB4, DNAJB6, DNAJC1, DNAJC10,
DNAJC11, DNAJC13, DNAJC15, DNAJC17, DNAJC19, DNAJC2, DNAJC21, DNAJC24, DNAJC4, DNAJC5, DNAJC6, DNAJC8, DNAJC9, DNALI1, DNASE1, DNASE1L1, DNER, DNM1, DNM1L, DNM1P46, DNM2, DNMBP, DNMT1, DNMT3A, DNMT3B,
DNMT3L, DNPEP, DNPH1, DNTTIP1, DNTTIP2, DOCK1, DOCK10, DOCK11, DOCK4, DOCK5, DOCK6, DOCK7, DOCK8, DOCK9, DOK1, DOK7, DONSON, DOP1B, DOT1L, DPCD, DPEP2, DPF2, DPH2, DPH5, DPH6,
DPH7, DPM1, DPP10, DPP4, DPP8, DPP9, DPY19L4, DPYD, DPYSL2, DPYSL3, DQX1, DR1, DRAM1, DRAP1, DRD5, DROSHA, DSC2, DSCC1, DSG1, DSG2, DSN1, DSP, DST, DSTN, DSTYK,
DTD1, DTL, DTNB, DTNBP1, DTX2, DTX3L, DUS2, DUS3L, DUS4L, DUSP12, DUSP14, DUSP16, DUSP18, DUSP19, DUSP3, DUSP4, DUSP5, DUSP9, DUT, DVL2, DVL3, DYM, DYNC1H1, DYNC1I2, DYNC1LI1,
DYNC1LI2, DYNC2H1, DYNLRB1, DYNLRB2, DYNLT3, DYRK1A, DYRK2, DYRK3, DYSF, DZANK1, DZIP3, E2F1, E2F2, E2F4, E2F5, E2F6, E2F7, E2F8, E4F1, EAF1, EAF2, EAPP, EBAG9, EBNA1BP2, EBP,
ECD, ECE1, ECE2, ECHDC2, ECHDC3, ECHS1, ECI1, ECI2, ECT2, EDARADD, EDC3, EDC4, EDEM2, EDEM3, EDF1, EDN1, EDN3, EDNRA, EDNRB, EDRF1, EEA1, EED, EEF1A1, EEF1B2, EEF1D,
EEF1E1, EEF1G, EEF2, EEF2K, EFCAB14, EFCAB5, EFCC1, EFEMP2, EFHD1, EFHD2, EFL1, EFNB1, EFR3A, EFTUD2, EGFL6, EGFL7, EGFLAM, EGFR, EGLN1, EGLN2, EGLN3, EGR2, EHBP1, EHBP1L1, EHD1,
EHD2, EHD4, EHHADH, EHMT1, EHMT2, EI24, EIF1, EIF1AD, EIF1AX, EIF2A, EIF2AK1, EIF2AK2, EIF2AK3, EIF2AK4, EIF2B4, EIF2B5, EIF2S1, EIF2S2, EIF3A, EIF3B, EIF3C, EIF3CL, EIF3D, EIF3E, EIF3F,
EIF3G, EIF3H, EIF3J, EIF3K, EIF3L, EIF3M, EIF4A1, EIF4A3, EIF4B, EIF4E, EIF4E2, EIF4EBP1, EIF4EBP2, EIF4ENIF1, EIF4G1, EIF4G2, EIF4G3, EIF4H, EIF5, EIF5A, EIF5A2, EIF5B, EIF6, ELAC2, ELAVL1,
ELAVL2, ELF1, ELF2, ELF3, ELF4, ELFN2, ELK1, ELK3, ELL, ELL2, ELMO2, ELN, ELOVL5, ELOVL6, ELP2, ELP3, ELP5, ELSPBP1, EMB, EMC1, EMC4, EMC6, EMC8, EMCN, EMD,
EME1, EMG1, EMILIN1, EML1, EML2, EML3, EML4, EMSY, ENAH, ENDOD1, ENDOG, ENDOU, ENG, ENKD1, ENO1, ENO2, ENOPH1, ENOSF1, ENOX1, ENOX2, ENPEP, ENPP1, ENPP3, ENSA, ENTPD1,
ENTPD6, ENY2, EOGT, EP300, EP400, EPB41, EPB41L1, EPB41L2, EPB41L3, EPB41L4A, EPB41L5, EPC1, EPC2, EPCAM, EPDR1, EPG5, EPHA1, EPHA2, EPHB2, EPHB3, EPHB4, EPHX1, EPHX2, EPM2AIP1, EPN1,
EPN2, EPN3, EPOP, EPOR, EPRS1, EPS15, EPS15L1, EPS8, EPS8L1, EPS8L2, EPX, EPYC, ERAL1, ERBB2, ERBB3, ERBIN, ERC1, ERCC1, ERCC3, ERCC6, ERCC6L, ERCC6L2, ERCC8, ERF, ERG28,
ERGIC2, ERH, ERI2, ERLEC1, ERLIN1, ERMAP, ERMARD, ERMP1, ERO1A, ERP29, ERP44, ERRFI1, ERVFRD-1, ERVW-1, ESAM, ESCO1, ESCO2, ESF1, ESM1, ESPL1, ESR1, ESR2, ESRP1, ESRP2, ESRRA,
ESRRG, ESS2, ESYT1, ESYT2, ETAA1, ETFDH, ETNK2, ETS1, ETS2, ETV3, ETV4, ETV6, EVA1A, EVA1B, EVI2B, EVI5, EVI5L, EVL, EVPL, EWSR1, EXD2, EXO1, EXO5, EXOC1, EXOC2,
EXOC3, EXOC3L2, EXOC4, EXOC5, EXOC7, EXOC8, EXOSC1, EXOSC10, EXOSC2, EXOSC3, EXOSC4, EXOSC5, EXOSC7, EXOSC8, EXOSC9, EXPH5, EXT1, EXT2, EYA4, EZH1, EZH2, EZR, F10, F11R, F2RL1,
F5, FAAP100, FAAP24, FABP5, FADD, FADS2, FAF1, FAH, FAHD2B, FAM107A, FAM110B, FAM111A, FAM114A1, FAM114A2, FAM174C, FAM241B, FMC1, FNDC11, FSAF1, GET3, GOLM2, GPAT3, GPAT4, HIKESHI, IFT38,
INTS11, INTS13, JHY, KAT14, KNL1, KYAT3, LTAP1, MACIR, MCUB, MIDEAS, MISO1, MTRES1, NCBP3, ODAPH, ODR4, PAXX, POLR1G, PRMT2IP, RAMAC, RLIG1, RMP64, RTL10, RUSF1, S1PR3, SGF29,
SIRAL2, SLC49A4, SLF1, SPACA9, SPOUT1, SPRING1, TEPSIN, TLE5, TRMO, TSLIG2, UQCC4, UTP25, UTP4, VPS35L, VPS50, VSIR, WASHC3
